Organism: Homo sapiens
Source: miEAA, miRTarBase mature

microRNAs (7):
- hsa-miR-3609
- hsa-miR-548ah-5p
- hsa-miR-615-3p
- hsa-miR-1252-5p
- hsa-miR-93-5p
- hsa-miR-6828-5p
- hsa-miR-8060

microRNA set: TAF6
